KLF6 26769127 Chip-Seq PDAC-Cell Line Human
Homo sapiens, Enrichr library ChEA 2022

Study: PMID:26769127
Set type: target genes near binding peaks of a transcription factor in ChIP experiments
Resource: https://maayanlab.cloud/chea3/

Genes (1666):
SOCS3 RBBP4 RPL11 ADAM15 ZNF516 GLRX2 CORO7 PPIE IFI16 RNASE4 CDR2 EHF RRAGC DBP KCTD3 STMN1 FEM1B UNC93B1 MAP3K11 NUMA1 KRT8 KCMF1 TBX4 SF3A3 ENSA
VPS33A KLF6 ANKRD2 ECHS1 TAF5 GNG12 CDC42BPB MYSM1 STON2 LUZP1 SYF2 HLX YWHAZ AGBL2 IFIT5 PPTC7 PANK1 PRKAB1 TLL2 MUC4 RAI1 CAMTA1 OR12D3 AKR1E2 CARHSP1
GUCA2A BAZ1A RGS10 AVEN DNMT3B DVL1 ODF2L RIT1 MCOLN3 RBM8A ZBTB44 NDUFS8 RERE DIABLO PSMA7 TMEM167B BZW1 WDR76 KLF16 OCLN RAMP1 MCRS1 GSG1 UNC5CL KIAA0319L
PXT1 FADS3 PRPF38B SMAD7 LIMCH1 PLXNB2 UHRF1 KDM2A AGTRAP EFEMP1 ALDH1A3 SYNGR2 RAP1A HSPG2 CLSTN1 MALT1 NBPF1 SETD7 FUT4 RRM2 ITGA3 ACER3 MSL1 NAA40 TEAD1
WDR26 TRIM37 RNASEK COMMD7 RGS16 USP48 RFX5 KLF5 SQLE SPTY2D1 CNN3 PC CPT1A ZBTB4 TNFSF18 PSMB4 ACAP3 THOC6 OPTN DUSP4 MCL1 TMPRSS4 RABGGTB LIPT2 BCAR3
MUL1 MEN1 SYDE2 SH3GLB1 USP43 HTR1D PDGFRA HK1 FAU EPAS1 CHD1L POLD4 RABIF NEK2 YAP1 MGMT SLC26A6 PHF12 ATG16L1 DHX32 GMNN LMO4 TRIB3 NDUFS5 DBN1
SLC35C1 TMEM102 MAP7D1 EGR2 ANP32E PPP3CB NCF2 SOCS6 CLIP2 ANTXRL GRHL2 PHYH PEX10 SLC44A3 LIX1L STC2 SEMA6C CNOT2 ESPNL PADI1 TWF2 LRRC56 SLC45A4 BCL9 POGZ
BMP4 SEC14L1 ELK4 ACOT1 CLCNKB MRPL55 B3GNT7 HERC4 LRIG3 CRYZ PDLIM1 RAB6A MED18 PMF1 SDHB AKTIP SIK2 DDX20 TBL1XR1 ZDHHC9 HECTD3 KIF11 ESAM MRTO4 HNRNPR
BCL10 SLTM PSRC1 UQCRH NUDT14 CCDC85B MFSD2A ARHGAP23 DCP2 PPFIA1 STK17B SYNRG IGFBP7 ASPM MLLT3 INPPL1 MAGI3 SEL1L3 LBR SP3 STXBP5 SVIL MIDN ZNF692 MDP1
DDIT4 ENAH TFAP2A PLEK2 DYRK3 PCBP2 NR1D1 CDC20 RSPH3 PFKFB3 POU2F1 HES4 CALB2 UBE2J2 SETD3 NAB2 AGRN RALGAPA2 SERPINB5 RRAD PHLDA2 IFITM1 SAMD13 PSMB3 KIAA1671
CSTF3 GADD45A TMEM63A PTPMT1 SLC22A3 PDK2 CAPN1 PRPF3 SOX7 HOOK2 FOSL1 NADK TXNDC11 CDC42EP5 SPATA1 MAFG CIB1 ULK1 MTMR10 S100A11 PTPRU CAPRIN1 PKP2 GSTM3 HEY1
FIP1L1 GPX4 PARVA HDGF RTN4 RGS1 PRSS22 EIF4EBP2 PTPRH ZBTB34 MYADM HABP2 HOOK1 TM9SF3 ZNF276 TARDBP PLCD3 TCTN3 SOAT1 PNRC2 IQCC MAP3K9 HHEX NOSTRIN TERF2IP
KLF7 PRTFDC1 PWWP2B SERINC2 TTC22 REV1 SLC35D1 INTS3 ALDH3B1 GTF2B ST8SIA6 BTBD8 ABCC2 SEC61A2 SCN4A PPP1R3E SMAGP AFTPH CTSE ASAP3 CALM2 LGALS8 RTN3 S100A16 NEXN
SAT1 STARD9 PLIN3 CDC42EP2 NCOA4 S100P LASP1 SGMS1 S100A14 MYH14 TMPRSS11D DHCR24 ATG4B SLC35E1 DSTN TUFT1 STRA6 FZD4 ZNF362 SHC2 FOXA2 EID3 EFEMP2 SEC24C CCNJ
ZBTB42 ZNF678 BMPR1A ING1 KLF4 ARL8A GTPBP2 TRAM1 PHC2 SLC25A22 TMEM92 CBLC CACYBP DOCK1 CTNNA1 PIP5K1A SMAD6 NRG3 PIK3AP1 ARL6IP5 CHD4 PADI3 TRIT1 LGALS3 PARD6B
USP9X FJX1 WRNIP1 CNOT6 TMCO4 LRRC47 RCE1 DYNC1H1 PPP1R13L TIRAP KLC1 CD46 HAS3 ZMIZ1 RNF2 DGAT1 NPHP4 GGPS1 ETV2 SLC2A4RG HSBP1L1 DDAH1 DHRS3 FOXA1 ASRGL1
B3GAT3 MRPL20 LCOR IGF2BP2 TRAFD1 ADO SLC25A28 KTI12 RAB3A LAD1 ZBTB37 EIF1 CHMP6 CWC15 FLAD1 SEMA4D SETD1B TIPRL S100PBP NEDD1 EIF3A SFPQ TACSTD2 SPAG9 PPM1A
DNAJC1 PDSS1 UBE4B RASSF5 KIAA0040 PHLDA1 CCNL2 CYB5R1 MID1IP1 ACTN1 SOX12 PAOX LRRC20 UBE2D1 TXNRD1 DRC8 DEXI PIWIL1 TP53BP2 PCDH7 C2CD2L GPSM2 P4HA1 CREG1 CRIP1
STIL RASSF3 SH3PXD2A NAP1L4 TMEM222 CREBZF MTHFD2 PRKD2 IL10 KDM5B WASF2 AKR1B15 LCORL FGFBP1 IPO9 GPAM PEF1 GBP4 TNFRSF14 TIMM17A CLK3 TRNAU1AP SH3BGRL3 KRT13 TGFB2
PTMA TM7SF2 ZBTB7B BRIP1 DNAJC16 CAV1 BCR GNL2 EHD4 FKBP4 PCOLCE B3GNT5 DOCK9 YAF2 CDC42EP3 DDI2 FZD8 GTF3A TBC1D22B KLHDC7A ZNF384 SLC22A15 SDF4 NASP CDK2
MTF2 SCCPDH MED13L PTPN1 NAV1 UBN2 UBE2E3 VSIG10L DCAF4 ISCU PKN2 PPP1R14D MKI67 B4GALT6 WFS1 SLC30A2 SFT2D2 BMF ETFA DENND5B FAS CTDSP1 FOXO1 RRBP1 LIMD1
CGB7 CD82 CAPN2 PEX14 AGT NPR1 TRIB2 CNKSR3 PIP4K2A ZNF606 MUC2 LRRK1 DLG1 LEMD2 CLSPN COX15 TOMM40 ULK2 DPH5 TARBP1 DHX36 RASSF8 DSP OMA1 KIF1B
RBMS2 FAR1 CEBPE ATP13A2 RHOBTB3 HMG20A WWP1 MPZL2 MTX1 NHSL3 ANKRD13D USP47 SYT15 MECOM FDPS IFFO2 BAIAP2 DNAJC11 INTS7 LAMA5 GTF2A1 HSPB8 OLFM2 IGFBP4 LARP4B
FBXO42 SGPL1 CHTF8 ECE1 RASGRF1 DENR NUCKS1 MEX3A CAMK2G PTP4A1 GPCPD1 PAK1 ERRFI1 SOST SPOCD1 FOXJ1 TRIM21 SMYD2 BTBD7 GREB1L EZR AP4E1 TNNT1 RNF187 RPS6KC1
RNF220 MAX AEBP2 TBC1D20 AQP5 AFAP1 COG2 VEGFB TMEM61 CYP2E1 FXYD7 CPD GMEB2 PIK3R3 DPF3 EIF4G3 PPP1R14B ZC3H7A OSGIN2 MRPS23 MGRN1 ERMAP HMGCL FAM53B CYP4X1
VAMP3 ATAD3A MYOF PYCARD CXXC5 AMIGO2 RNF11 TRIM17 CC2D1B PCSK9 S100A2 PCNT ZNF496 RCOR3 ANXA11 PITPNC1 ARHGEF17 PDGFB ENDOD1 AURKAIP1 CREM S100A4 ZFAND3 RIN3 CFL1
RBMXL1 DNAJB12 AKR7A3 VDAC2 TP53 IDUA TAF10 USP33 SCYL3 CDH24 HYI CHFR TMEM229B LSM14A VANGL1 NARS2 TEKT2 B4GALT2 APOBEC3B VPS18 MYO7A PALMD PLEKHN1 GSTP1 NOXO1
TFAM ASB13 ITIH2 FOXC1 SH2B2 PCDH8 IFI27 MLF2 POU6F1 DPYD ATP8B2 CALM1 F3 SLC38A2 TTC9 DFFB CBY3 NBPF3 USP6NL SYNC TRIM47 FGGY DEAF1 ELK3 NR5A2
SEPHS1 TTC13 RPL26 GDI2 PARP1 SSH3 FMN1 TMEM9 TYW3 MECR C1QC RANGAP1 IL26 FUT1 NUDT17 MAST2 ZNF485 CD96 TEX2 DOCK7 ERF N4BP1 RNF157 NOC2L SUV39H2
SOCS2 KDM4A FLRT2 HPS6 MGLL WWC1 GLIPR1L2 ATL2 FOXD3 REEP3 MXI1 TAF5L POGK ST3GAL1 EPHB2 HIVEP1 CAPZB LRBA MEX3C MARK2 TNFAIP2 AKIRIN1 GPRC5C DCLRE1C ARNT
TRDMT1 TMEM121 NUDC STAM SMURF2 ANKRD34A NEURL3 FUBP1 ASH1L MED8 MYO18A RPL10A EPHX1 DYRK2 COL13A1 MLLT6 SPAG7 TYSND1 RPS27 MCAM RAB11FIP5 ELOVL1 CYP26B1 VPS13D TMEM50A
ENO1 OSBPL1A OTUD7B BICC1 CRKL SCFD2 KLC2 HECTD2 TTLL6 DDX6 LRRC66 PPOX ZNF10 TM7SF3 MPZL1 TCEA2 PANK4 ANP32A NNMT WDR47 PKP3 OSBPL9 CISD1 TMEM39B APLP2
APPL2 SSU72 MYC RAP1B ASB1 CASP9 ZNF768 SIX4 PPM1E ERLIN1 CHST3 HELZ KLHDC2 HNRNPU VIM PTP4A2 RHOD CTSS LDLRAD1 SLK SERPINA3 PTPRF PGM1 SNRPN PLK3
RXFP4 PACS2 SHB KDM3B PRDM2 IVL NR4A1 COL8A2 SYT12 RHOV DMAP1 KLF12 ZBTB7A RFESD PPP1R8 FABP3 SF1 CAPRIN2 PLA2G2E ANO1 MLLT10 FAM167B HIPK4 PLXNA3 ASB2
SEC24D NFATC4 HIPK2 DUSP6 RALGPS2 RBPJ ANKRD13C ARHGEF16 TMEM51 TRNP1 CLDND2 UBAC2 CDKN2D S1PR4 SLC41A1 PLEKHG6 GNAS RHBDL2 HPCAL1 NFRKB TRIP10 SNX33 UBN1 MTA2 BFAR
SOS1 TRAF3 ISG15 PRKD1 LEMD3 TPM1 PDIA6 MAP3K8 BLZF1 HKDC1 BHLHE41 COX19 TTF2 MIA3 DRAM2 CLOCK CMPK1 CDK13 SLC25A39 UBR4 JUND CDKL1 ATAD3B PIGC SLC30A1
ACOT2 GRK5 INCENP EFNA1 STK38L RCOR2 TRIM44 LPGAT1 ACAP2 CYP2J2 KCNIP3 EFHD2 GNG3 SP1 SAV1 LRCH1 GTF2I LAPTM5 CDC42SE2 EIF2AK4 PPP1R9B UBQLN4 CRABP2 WNT10A ARF1
SNAPIN DEDD RPS6KA5 S100A6 TXNDC5 HDAC7 DTX4 JUP BRD1 DNA2 SPRR3 SLC22A5 CLIP4 MMD FOSB PRMT6 KPNA6 ARID3B CD1D LRRC8C NANOS1 KHDRBS1 PLEKHA1 INTS5 PDZK1IP1
EIF5 IRS1 SPTBN2 EHBP1L1 ARHGEF2 RCSD1 GBP2 DICER1 CNKSR1 MYO1B MYL12A SLC20A1 GPR157 SRRM1 SUFU NCKAP1 PRDX6 GNB2 NMT2 EML2 ITGA10 PYGB FUT2 SLC16A4 PPA1
KRT78 SLC16A3 VWA1 TNFRSF18 PI4KB GSTM4 RPS27L CATSPERG CTH MAP3K14 TINAGL1 BTG1 KRT7 THAP3 GPR176 TRIM46 ERAP2 SKI NTRK1 CPA4 MEIS2 SSBP4 RPLP1 ARHGDIA UPF3A
RAC2 STAMBP CACNA1S ADRM1 IRX3 VEZF1 ATXN1 GPBP1L1 CITED4 ZNF518A TSSC4 TRIM24 CLCC1 NRAS CSAD DFFA GNB1 TXNIP ADAM8 ATMIN E2F3 HEXIM1 TMCC2 FRYL TRAF5
PLOD1 KISS1 CYP2C18 NRN1 SPTBN1 CDA PNPLA3 NMNAT1 EFNA3 OTUD1 RBP1 MXRA8 OPN3 ALG6 WLS CDC25B DUSP5 MGAT2 MEAF6 EIF4A1 ABCB10 TCN2 FHL2 CD59 LTB4R2
ZCCHC17 CNIH3 TUBB2A ZNF593 ABTB2 GINS3 ZNF684 IL15RA ARIH1 ARHGAP12 FBXL17 UBE2T TMBIM1 FHOD1 CRIM1 LOXL4 NRBF2 PLEKHH1 TNFRSF9 CHD1 JAK1 PMM1 KLHL21 GBP3 RPL5
ITPKC MAML2 ATP6V1D S100A1 CCNY RNPC3 SPINT1 SAMD8 FGFRL1 EPHX4 EVPL TGFBR2 KRT18 ADAR VPS45 CCNO TGM2 GMPR2 FKBP11 RNF19B HYLS1 HIVEP2 RPS8 EEF2K ZBTB8A
KRAS FMNL1 RAB35 TRIM8 CBL EDEM3 SPRY2 PSMC1 COL9A2 CDH6 PRX XPO1 ID3 DNAJC14 ARID5B STK32C ATP1B1 RALGAPB LDLR TBR1 ICMT CLCF1 RBM39 MORN1 PSORS1C2
FRAT2 MYCBP BCAT1 GJB3 PSTK CHD3 KHDRBS2 PIM3 ISG20 DIO3 TTC17 CIITA UBE2H MFN2 RNF103 SF3B4 GCLC SNCG PHF20 PTK6 TRIM55 SLC16A12 STIP1 FMNL2 ITPRIP
C2CD4D ROM1 IL6R DLST LTBP1 PRKG1 ROR1 AHNAK2 PFKP AHNAK KDM1A MGST3 NSMCE4A TMX2 PINK1 ANKRD50 PRSS23 TXLNA VPS26A PER2 TAF12 PCOLCE2 SCAMP3 CLK2 IFNGR2
SLC39A9 PARK7 YTHDF2 DEK DDOST IRF2BP2 ZMYND11 TARS2 UBE2L3 LRRC41 SSBP3 GORAB TCF7L2 LYSMD2 BAIAP2L1 SRPK1 SMARCD2 CKS1B ATG4C RCC2 ARPC1B LTBP3 WNT16 ADK ZNF25
TMEM107 ITPRIPL2 GALE KIF26B KIF21A CMIP CRYL1 DCAKD NFE2L2 AGL MKNK2 GJC1 BATF3 EML3 ACSL5 MBOAT2 TXNDC12 NBL1 SH2D4A SLC2A1 TMEM179B MAP3K6 ASAP2 SOCS1 ATF3
IFITM2 NEGR1 ZC3H12C MARK1 ZNF500 MAPK6 CSGALNACT2 HMGB1 ARHGAP21 GFPT1 ANAPC16 UBE2S GRHL3 UBE2V1 CCAR1 DNMBP PIK3R4 SRM PARS2 HAPLN1 IPMK SNX15 CDC42BPG STIM1 EGLN1
EIF5A SCNN1D DHDDS B3GALNT2 CXCR4 EEIG2 CREB1 PRR13 USP1 JMJD1C NFKBIE ALOX5 PRKAA2 CKB CENPF AMBRA1 ZCCHC24 GLI1 RPS6KA4 RUNX1 SNUPN RNF207 XKR8 OSCP1 MIIP
MYEOV COL4A2 ATXN7L3 SLC25A3 VPS37B IGSF8 ADM ACADM H6PD MEGF6 TOR3A PRPH RAB25 HOXD12 ZBTB41 RUFY2 LIN9 PEA15 GLRX3 CDC42 NOG PGD AMDHD2 PARP4 ST6GALNAC1
EPS8L2 WAC APPBP2 COMMD3 KRT39 MAGOH RCOR1 PTHLH FOXD2 ESYT1 SMPDL3B MMP7 DGKZ RHOU FBXO3 PUM1 FBXL5 EYA3 ZBTB48 EIF4H CAP1 NUDT8 TMEM212 CEP170 BRI3BP
LRRC23 ACOT7 SACK1E CTR9 ARSJ BCL9L RND3 PTPRJ SLC38A1 CCDC122 OTUB2 RELA ERBB3 PBXIP1 PLEKHM2 UACA NR2F6 NEK7 MRPL37 CDCA5 CAMK2N1 RPL7L1 MPRIP DLAT LRRN1
FERMT2 NT5C2 PPM1B HIP1R TCF3 GIT2 LSM10 WNT11 BNC1 ATF6 MYL6 CDH3 MDK TSC22D2 ARTN SOX13 HP1BP3 GJB5 TAF1D STXBP3 STYK1 NOC3L YRDC ARL2 CCND1
RPP25 MREG LYPD3 MTOR SLC16A11 ZZZ3 NRP1 CYP46A1 FAM20B CEACAM5 WNT7B KCTD21 ZNF644 RBM15 SLC6A9 RND1 STK40 DDX27 ALG8 NSD1 HIF1A SLMAP PHF13 PSMB2 DHFR
TWF1 GRB2 ECD RSBN1 RNPEP ELL3 SPG11 ZNF839 SNRPE IER2 MARVELD1 WEE1 SPSB1 ELL2 CDK11A FAM76A GNAI3 ZFP36L1 TSPAN5 TC2N PITPNM1 ANGPTL5 ATL3 AK2 PLEKHA7
ADAMTS9 JUN ARRB1 LIMA1 TJP1 GAL3ST2 CA14 PHLPP1 DNAJA4 GBP6 HSPA8 PEX19 GSK3A NR2C1 STIM2 IRAK3 TIMM10 LIF EIF3M NEK9 IER5 CD58 ARHGAP4 ZFP36 MED6
PUSL1 RNF10 ZBTB40 TRIO CASP7 SLC25A36 LYPD1 YWHAB PARD3 PRKCA ST14 ATP10A FBXL15 CHKA RAB1B PHLDA3 ZNF710 GNA13 WSB2 LRP8 KLHL27 SREBF1 PRPF19 RWDD3 NOTCH1
EIF4ENIF1 ENTPD7 PDXK SNX7 TM2D3 PPP2R5A PIK3IP1 DENND4B RGL2 TALDO1 CTSD SYTL1 FNBP1L FYRD1 EPB41L2 SIRT1 KLK10 RPL22 PSMA5 SPG7 UROD MTHFR SPRY1 ZNF33B PPIH
GALNT6 NCOA2 CHRNA9 NSUN4 LPXN ESPN VASP ADORA1 RNPEPL1 CCDC28B EFNA5 GEMIN8 PLEKHG5 PTGES3 UBC JTB PAPLN COX6B2 LDLRAP1 SLC45A3 NUAK2 PCDH1 FUCA1 TINAG NAA30
CDKN2C ABCC1 LAMB1 FBXW4 FTCD PSMA6 MPV17 FBXO11 PTGFRN MAFF TOX2 KIF14 TNFRSF10D TSPAN14 ZNF503 MPP2 GATAD2B UCK2 PAFAH2 TMEM125 PDK1 AP4B1 HMBS TCAP KIF5B
TMEM109 LTK RAC1 TMEM53 SPEN CTNND1 KIF20B FASN ATOH7 GET4 ANKRD35 BCAM SERBP1 FOXL1 PIGV SEMA4C LYPLA2 TSTD1 CLIC4 TSKU RAPGEFL1 PER3 DPM3 CCDC85C PPCS
KHNYN WDR77 BBC3 HTT HOXA3 HIVEP3 SH2D5 PPP1CC ABL2 IGFBP5 ZBTB8B BCL3 RSBN1L PTGER1 TGFBR3 FKBP3 GPATCH2 LAMC1 TDRKH PHGDH TLE3 BSDC1 VILL FOSL2 SLC30A7
CCDC158 ZDHHC16 ZC3H12A EFNA4 ELF3 SOX5 PCGF5 CNOT12 ISL1 SUPT3H HNF1A NIPAL3 BNIP3 MEF2D CABYR MIB2 PLAU RBCK1 SCN3B TRIM33 ARHGEF12 LDHA CDKN1B CGB8 GATA3
TRAPPC3 RB1 TCP11L2 ZMYM2 CPT2 KCNK1 TMEM52 COL18A1 FAF1 CAPN5 CD151 SDHC ZNF248 CDC73 MFGE8 PRDM5 CMTM3 FHL3 CTNNBIP1 FTH1 DSTYK CDK2AP1 ATP1A1 YY1 ADCK1
TPRG1L DKK1 TMEM82 EPB41 KLHL35 GTPBP1 FAM89A USP24 PPIF GOLPH3 RCAN3 CABLES1 S100A10 HEY2 BEND3 ADCY4
